Organism: Saccharomyces cerevisiae S288C
Source: Gene Ontology annotations
Aspect: molecular function
Evidence codes: IDA direct assay; IEA electronic annotation

Genes annotated directly (1):
- UBA4 (Uba4p): enables, IDA PMID:18491921; IEA

Further genes annotated to more specific terms (17):
AIR1, AIR2, APA1, APA2, CAB4, CCA1, FAD1, FMP40, GRS1, GRS2, MET3, NMA1, NMA2, PAP1, PAP2, POF1, TRF5

GO term: adenylyltransferase activity
Catalysis of the transfer of an adenylyl group to an acceptor.
Identifier: GO:0070566
Parent terms: is a nucleotidyltransferase activity
Child terms with annotated genes: nicotinamide-nucleotide adenylyltransferase activity (3); ATP:ADP adenylyltransferase activity (2); FMN adenylyltransferase activity (1); nicotinate-nucleotide adenylyltransferase activity (2); pantetheine-phosphate adenylyltransferase activity (1); sulfate adenylyltransferase activity (3); ATP:3'-cytidine-cytidine-tRNA adenylyltransferase activity (1); AMPylase activity (1); ATP:ATP adenylyltransferase activity (2); poly(A) RNA polymerase activity (5)
